endothelial cell differentiation
Mus musculus, Gene Ontology annotations

The process in which a mesodermal, bone marrow or neural crest cell acquires specialized features of an endothelial cell, a thin flattened cell. A layer of such cells lines the inside surfaces of body cavities, blood vessels, and lymph vessels, making up the endothelium.

Identifier: GO:0045446
Parent terms: is a epithelial cell differentiation; part of endothelium development
Child terms with annotated genes: endothelial cell development (59); cardiac endothelial cell differentiation (8); lymphatic endothelial cell differentiation (9); blood vessel endothelial cell differentiation (11); endothelial cell fate commitment (9)
Aspect: biological process
Evidence codes: IBA biological aspect of ancestor; IDA direct assay; IEA electronic annotation; IMP mutant phenotype; ISO sequence orthology; TAS traceable author statement

Genes annotated directly (12):
- Ndp (Norrie disease (pseudoglioma) (human)): acts upstream of or within, IMP PMID:23217714
- Hoxb5 (homeobox B5): acts upstream of or within, IDA PMID:12897140
- S1pr1 (sphingosine-1-phosphate receptor 1): involved in, IEA
- Fbn1 (fibrillin 1): involved in, IMP (occurs in thoracic aorta) PMID:12485443
- Prox1 (prospero homeobox 1): acts upstream of or within, IMP (occurs in venous system; results in acquisition of features of blood vessel endothelial cell) PMID:11927535
- Cxcr4 (C-X-C motif chemokine receptor 4): involved in, ISO
- Fstl1 (follistatin-like 1): involved in, IMP PMID:20054002
- Fzd4 (frizzled class receptor 4): acts upstream of or within, IMP PMID:23217714
- Mesp1 (mesoderm posterior 1): involved in, IEA; ISO
- Kdr (kinase insert domain protein receptor): acts upstream of or within, IDA PMID:12897140; IMP PMID:18772315 | involved in, TAS PMID:20406889; IBA
- Kdm6b (KDM1 lysine (K)-specific demethylase 6B): involved in, IMP PMID:23856522
- Notch4 (notch 4): involved in, ISO

Further genes annotated to more specific terms (80):
Abcb1b, Acvr1, Acvr2b, Acvrl1, Afdn, Agt, Amotl2, Arhgef26, Bmpr2, Ccm2, Cdh5, Cldn1, Cldn3, Clic4, Cnmd, Col18a1, Cul3, Dll1, Dmd, Dsp, Ezr, F11r, F2rl1, Fasn, Flvcr2,
Foxp3, Gpx1, Hapln2, Heg1, Hey1, Hey2, Hoxa13, Hpse, Icam1, Id1, Ift88, Kctd10, Lipa, Magi1, Marveld2, Met, Mir874, Msn, Myadm, Myd88, Notch1, Nr2f2, Nrg1, Pbrm1, Pde2a,
Pde4d, Pdpn, Pecam1, Plod3, Ppp1r16b, Prok2, Prox2, Ptprs, Rap1a, Rap1b, Rap2c, Rapgef1, Rapgef2, Rapgef3, Rbpj, Rdx, Robo4, Smad4, Sox17, Sox18, Sptbn4, Stc1, Tie1, Tjp1, Tjp2,
Tjp3, Tmem100, Tnmd, Ubiad1, Vezf1
